Organism: Homo sapiens
Source: miEAA, GO Annotations indirect mature

microRNAs (290):
hsa-miR-124-5p hsa-miR-377-5p hsa-miR-4295 hsa-miR-3140-3p hsa-miR-101-3p hsa-miR-19b-3p hsa-miR-6893-5p hsa-miR-122-5p hsa-miR-6821-3p hsa-miR-4793-5p hsa-miR-363-5p hsa-miR-3122 hsa-miR-4257 hsa-miR-629-5p hsa-miR-3190-5p hsa-miR-1-3p hsa-miR-200c-3p hsa-miR-3680-3p hsa-miR-766-3p hsa-miR-6843-3p hsa-miR-3202 hsa-miR-6511a-5p hsa-miR-3652 hsa-miR-3609 hsa-miR-212-5p
hsa-miR-450a-1-3p hsa-miR-5197-5p hsa-miR-34b-3p hsa-miR-548i hsa-miR-6501-5p hsa-miR-6776-5p hsa-miR-4533 hsa-miR-4789-3p hsa-miR-548at-5p hsa-miR-181a-2-3p hsa-miR-548ae-5p hsa-miR-30c-1-3p hsa-miR-96-5p hsa-miR-5699-3p hsa-miR-5193 hsa-miR-8085 hsa-miR-6849-3p hsa-miR-4430 hsa-miR-2467-3p hsa-miR-548k hsa-miR-548y hsa-miR-548j-5p hsa-miR-887-5p hsa-miR-4423-3p hsa-miR-505-3p
hsa-miR-454-3p hsa-miR-4770 hsa-miR-1910-3p hsa-miR-661 hsa-miR-429 hsa-miR-548ab hsa-miR-4793-3p hsa-miR-215-5p hsa-miR-4782-3p hsa-miR-7844-5p hsa-miR-769-5p hsa-miR-744-3p hsa-miR-6861-5p hsa-miR-6720-5p hsa-miR-3612 hsa-miR-4698 hsa-miR-4786-5p hsa-miR-106b-5p hsa-miR-7156-5p hsa-miR-224-3p hsa-miR-4725-5p hsa-miR-19a-3p hsa-miR-548ak hsa-miR-15a-5p hsa-miR-150-3p
hsa-miR-8073 hsa-miR-8054 hsa-miR-889-3p hsa-miR-192-5p hsa-miR-6499-3p hsa-miR-6739-3p hsa-miR-10a-5p hsa-miR-508-5p hsa-miR-548a-5p hsa-miR-3668 hsa-miR-6820-3p hsa-miR-6742-3p hsa-miR-519d-3p hsa-miR-2682-5p hsa-miR-509-3p hsa-miR-30c-2-3p hsa-miR-548b-5p hsa-miR-548ay-5p hsa-miR-301b-3p hsa-miR-6733-3p hsa-miR-6516-5p hsa-miR-483-3p hsa-miR-302f hsa-miR-548c-3p hsa-miR-30b-3p
hsa-miR-4803 hsa-miR-593-3p hsa-miR-4517 hsa-miR-6848-3p hsa-miR-4709-5p hsa-miR-4289 hsa-miR-130a-3p hsa-miR-34a-3p hsa-miR-564 hsa-miR-3124-3p hsa-miR-3689a-3p hsa-miR-2355-5p hsa-miR-4662a-5p hsa-miR-412-3p hsa-miR-1292-3p hsa-miR-1322 hsa-miR-6792-3p hsa-miR-4273 hsa-miR-6790-3p hsa-miR-650 hsa-miR-6088 hsa-miR-3160-3p hsa-miR-548av-5p hsa-miR-665 hsa-miR-1305
hsa-miR-2392 hsa-miR-558 hsa-miR-1262 hsa-miR-4487 hsa-miR-33b-5p hsa-miR-6513-5p hsa-miR-5696 hsa-miR-548w hsa-miR-6512-3p hsa-miR-3613-3p hsa-miR-548am-5p hsa-miR-4701-3p hsa-miR-4762-5p hsa-miR-4797-3p hsa-miR-6858-3p hsa-miR-219a-1-3p hsa-miR-466 hsa-miR-34b-5p hsa-miR-29a-5p hsa-miR-6895-3p hsa-miR-4421 hsa-miR-7-5p hsa-miR-449c-5p hsa-miR-548ar-5p hsa-miR-6509-3p
hsa-miR-555 hsa-miR-103a-2-5p hsa-miR-150-5p hsa-miR-26a-1-3p hsa-miR-4264 hsa-miR-575 hsa-miR-507 hsa-miR-153-5p hsa-miR-548l hsa-miR-940 hsa-miR-3666 hsa-miR-6736-5p hsa-miR-584-5p hsa-miR-130b-3p hsa-miR-106a-5p hsa-miR-34c-3p hsa-miR-3165 hsa-miR-1976 hsa-miR-24-3p hsa-miR-4677-5p hsa-miR-16-5p hsa-miR-302a-5p hsa-miR-548ap-5p hsa-miR-640 hsa-miR-421
hsa-miR-186-3p hsa-miR-221-5p hsa-miR-15b-3p hsa-miR-200b-3p hsa-miR-6779-5p hsa-miR-1273h-5p hsa-miR-3189-3p hsa-miR-183-5p hsa-miR-4266 hsa-miR-3926 hsa-miR-124-3p hsa-miR-93-5p hsa-miR-4284 hsa-miR-4272 hsa-miR-522-3p hsa-miR-935 hsa-miR-548d-5p hsa-miR-504-3p hsa-miR-3164 hsa-miR-4684-5p hsa-miR-526b-3p hsa-miR-4668-5p hsa-miR-5692a hsa-miR-4493 hsa-miR-548ad-5p
hsa-miR-125b-5p hsa-miR-7977 hsa-miR-548bb-5p hsa-miR-5583-3p hsa-miR-4797-5p hsa-miR-6878-5p hsa-miR-1827 hsa-miR-142-3p hsa-miR-34a-5p hsa-miR-6745 hsa-miR-4635 hsa-miR-548as-5p hsa-miR-4729 hsa-miR-181b-5p hsa-miR-20b-5p hsa-miR-3135b hsa-miR-4670-3p hsa-miR-3689c hsa-miR-383-3p hsa-miR-10b-5p hsa-miR-129-5p hsa-miR-660-3p hsa-miR-106a-3p hsa-miR-6507-5p hsa-miR-548h-5p
hsa-miR-451b hsa-miR-3159 hsa-miR-7159-5p hsa-miR-6780a-5p hsa-miR-1272 hsa-miR-548c-5p hsa-miR-7151-3p hsa-miR-301a-3p hsa-miR-455-3p hsa-miR-6749-3p hsa-miR-6073 hsa-miR-431-5p hsa-miR-4695-5p hsa-miR-548aq-5p hsa-miR-4676-5p hsa-miR-6888-5p hsa-miR-6086 hsa-miR-378a-5p hsa-miR-559 hsa-miR-4438 hsa-let-7e-5p hsa-miR-33a-5p hsa-miR-6864-3p hsa-miR-23a-3p hsa-miR-3672
hsa-miR-548ah-5p hsa-miR-548au-5p hsa-miR-6731-5p hsa-miR-4302 hsa-miR-3679-3p hsa-miR-6747-3p hsa-miR-616-3p hsa-miR-6808-5p hsa-miR-4691-5p hsa-miR-548o-5p hsa-miR-3606-5p hsa-miR-548s hsa-miR-4796-3p hsa-miR-541-5p hsa-miR-3913-5p hsa-miR-4643 hsa-miR-1193 hsa-miR-5579-5p hsa-miR-20a-5p hsa-miR-450b-5p hsa-miR-17-5p hsa-miR-3689b-3p hsa-miR-222-3p hsa-miR-6732-3p hsa-miR-6788-5p
hsa-miR-7852-3p hsa-miR-6821-5p hsa-miR-6807-5p hsa-miR-375-3p hsa-miR-6818-3p hsa-miR-339-5p hsa-miR-181a-5p hsa-miR-4724-5p hsa-miR-143-3p hsa-miR-557 hsa-miR-186-5p hsa-miR-1258 hsa-miR-30a-5p hsa-miR-6079 hsa-miR-194-5p

microRNA set: inhibition of cysteine-type endopeptidase activity (GO:0097340)
